KLF4 (KLF transcription factor 4)
Homo sapiens, ChEA3 tissue library, fibroblast

Content: genes co-expressed with the factor in samples of this tissue

Co-expressed genes (300):
UGT1A4, VSIG10L, C8B, RP11-642E20.3, SLC6A3, CD55, POU5F1, POU5F1P3, CRYBB1, GSN, RP4-640E24.1, FOLR3, C6orf15, MT3, PYGB, RP11-642E20.5, ADGRG3, NFATC2, SERPINB3, CTAGE10P, FA2H, SOX2, RP11-203M5.6, MTMR10, SPINK1,
FAM20A, CD81, NIPA1, PLEKHM2, GPX2, OR10AC1, FERMT1, TMIGD3, SERPINB4, MMP17, IRF7, GDF15, GVINP2, SCNN1B, LY6E, NCF2, WDFY4, FOXO1B, SEPTIN14P2, CD99, MAP2, IL36B, RPEP6, RP11-395L14.13, TRIM8,
NPTXR, PLBD2, NYNRIN, EMP1, MRAS, ADRA1D, RIPOR1, ADAM15, ULK1, METRNL, TPPP, OLFML3, GLUD1, CTSF, IFI6, NUCB1, COL6A1, GJB3, TWIST1, CD68, INSM2, KLK14, DDX60, COL10A1, GRINA,
FXYD5, ARSF, GRN, VAT1, MX1, A4GALT, DPP7, CD109, YBX3, ATF3, TRIM25, AMIGO3, CHPT1, STAT3, NATD1, GPNMB, TWIST2, MAN1A1, CICP4, IL1R1, LAMP1, RAB3IL1, STAT6, ALDH3A1, ACE,
SLIT3, PLEKHM1, HSPA12B, FYN, RAPGEF1, ISG15, MCOLN1, WARS1, PLSCR1, GLUL, FKBP9, DDX10, ZFP36L2, EPHB6, C1R, GBA1, HTR1D, ZCCHC24, TBX18, FBLN2, SLC17A5, IRF9, ATP8B2, LTBP3, YPEL3,
PML, ZNF358, IFIT3, SERPING1, C1RL, POU5F1P4, NDRG1, HS1BP3, TNXB, PHLDA3, VASN, INPP5D, RFNG, AEBP1, SNX9, SIRPB3P, COL6A2, STAT2, GCNT1, ADAM33, KCTD12, JUNB, HLA-E, IRX5, CHST2,
FBLN7, JUND, C1S, ZFP36, DTX3L, CTDSP1, CEBPB, RTL5, WBP1L, KLF13, GJB4, GLIS2, MRGPRE, TGFBR3, CDC42EP4, TMBIM1, CTSZ, KLF9, CLEC3B, SKI, OSR2, SLC22A13, ADCY3, RPL18AP3, THNSL2,
CD248, DUXAP2, WIPF1, PLCD1, HOXD12, ZFP36L1, TRIM22, PLEKHA4, SLC9D1, S100A4, CRTAP, GRIA3, CYBRD1, SRC, OPTN, PLPP3, AC138969.4, RP11-807H22.6, EMILIN2, ELF1, UBXN6, PPDPF, SOCS3, EPS15, ARHGAP27,
DNM1, FOSB, CBX7, PRELP, RARG, PI16, CSF1, KLF2, ST3GAL4, PLAAT2, PLXNC1, TNFSF9, ESYT2, RP4-673D20.4, BOC, ACVRL1, PCDHGC3, ADGRD1, ISM1, PLXND1, GYPC, LRRN4CL, PDZRN3, SLC16A2, PAM,
CALHM2, SNED1, USF2, SNX21, FBXW5, MAFG, CALCOCO1, HERC6, AC007326.1, HSD3B7, EVC, DLST, RP11-342M1.7, IRS2, DHX58, IFIT1, IGF2, CLCN7, CPT1A, PHF1, SECTM1, CIZ1, CD36, NFIX, NID1,
TG, ZDHHC11B, PARP9, KLF3, PRRX1, PDGFRB, OAS1, VAV2, PTGIS, APCDD1, ENPP2, PLEKHO2, ATP6V1G1P2, GPR153, IFIH1, CSRNP1, BATF2, MXRA5, PLAGL1, MIDN, CTSD, CACNA1C, RNH1, OLFML1, CTDNEP1,
MMP2, NFIL3, LYNX1, TBKBP1, TRBV4-3, TPRG1L, ANGPTL2, APLP2, ZHX2, DCSTAMP, RXRA, SBNO2, RAET1L, NR4A1, CAPN1, CTSB, NLRC5, CTDSP2, IFI16, SPP1, MOXD1, MN1, TIMP2, GAS1, CRLF1
